# HSFY1 (heat shock transcription factor Y-linked 1)

Organism: Homo sapiens
Source: ChEA3 tissue library, liver
Content: genes co-expressed with the factor in samples of this tissue

Co-expressed genes (300):
RP11-187C18.4, UBTFL6, B3GNTL1P1, AC012306.2, UBTFL3, AE000661.36, FAM166AP2, KLF3P2, EFCAB9, AC117490.2, MB, PDCL3P3, OR10AH1P, RP11-603J24.7, RP11-586E1.1, IL22, RP11-29O13.1, FAM90A12, RP4-630J13.1, BMS1P13, VDAC3P1, KCNJ1, MYL2, DEFT1P2, MARK2P10,
RP11-544M22.3, RP11-108B14.1, RP5-827A12.2, RPL21P119, RP13-685P2.8, UQCRBP2, FAM86FP, EEF1A1P1, AC092580.1, MYOZ2, SNRPEP5, AC009961.5, AC083855.5, NPM1P30, RP11-1109M24.7, RP4-631H13.4, LAMTOR3P2, RP1-62D2.4, RP11-667M19.1, PDSS1P2, BMS1P9, AC005776.1, HNRNPA1P22, CDKL3, RP11-156G14.6,
CAMKMT, NDUFA3P3, VENTXP2, UNGP1, AC255093.2, TMEM174, RP11-452D2.1, RPS7P1, CTC-412M14.6, CSRP3, MYH7, RPL36AP29, AC008264.4, PIGCP2, SSX13P, RPL3P11, IGKV1D-12, AC064836.3, AC094019.4, MTATP6P25, AC000111.4, IGIP, CLDN8, NDUFB4P6, RP3-343K2.4,
CA6, STYXL2, ZSCAN22, NPHS2, MTND3P25, RP11-567O18.1, RP11-357G3.2, RP11-123J14.4, CTC-344H19.6, CENPUP2, RP4-796I17.5, CACNA1G, DYNLT3P2, RP11-161N3.3, MYBPC3, ASB11, SYNPO2L, AC007347.1, TRAV35, RP11-15E18.5, RP11-532L16.1, RP3-393P12.1, RPSAP37, IL20, RPL15P18,
PRM3, ATP6V0E1P1, RP11-10I6.2, H2AZP6, OR7E94P, SDCBPP1, SMYD1, CHCHD4P3, LSM3P5, ANKRD20A2P, RP4-635A23.4, RP4-633I8.3, RP11-149F8.3, ARPC3P5, CKM, RP11-252I14.1, RP1-241P17.7, XIRP1, RP11-814E24.1, RAC1P2, RP11-1060J15.5, MTRF1LP1, OR4R2P, STON1-GTF2A1L, RP1-308E4.1,
RP5-1073F15.1, CTC-412M14.5, C1GALT1P1, CYP4F30P, TUBB4BP6, CEACAMP1, YBX1P9, ABCC6P2, EI24P1, AC006483.5, HCG4P8, CCT6B, RP11-231P20.5, RPL7P24, EZH2P1, CEACAM6, NHP2P1, BMS1P17, RP11-14I17.1, RP11-433O3.1, CTC-512J14.5, DNAI2, IFT22, TGM5, AL355480.3,
RP11-411B10.4, AKR1B10P2, RPS7P7, RP4-728D4.3, DHRS9, RPL12P29, CEACAM5, RP5-1065J22.2, RP11-1G11.2, C5orf47, CHRNB4, RP11-58A11.2, TRAV8-6, RP11-482L11.1, HPF1, RP11-142L1.3, SRL, SCAI, RP11-192C21.3, RPL4P1, BMS1P11, YBX1P6, RP11-629O1.3, ABBA01000934.1, COXFA4L3,
GABRA5, CDC42P1, CTD-2012J19.1, UPK1B, KLK8, AHI1, CUBNP3, ALOX12P2, ARL14EP, GOLGA2P9, RP11-401N16.2, EIF1P1, PRR23C, ARHGAP42P5, HLA-G, SPRR3, KRT127P, AC138744.2, RPL6P8, HNRNPKP2, RP11-80N2.2, RPS27P23, RP11-641C17.1, PPP1R3A, SYCP3,
SLC25A36P1, RP11-693N9.2, RP11-585F1.6, RPSAP26, MAGOH3P, HMGB1P24, PLGLA, DDX19B, GFRAL, RPL12P21, TOX4P1, RP11-423E7.1, AC009963.5, SPDYE17, RP13-638C3.6, LDHAP1, CCT4P2, RP4-593M8.1, NLRP8, BEND7P1, MTNR1A, AC004837.3, HDX, FOXD4L5, IGHVII-28-2,
PPIAP30, RP11-15B17.2, VDAC1P4, RP11-419C5.2, DUOXA2, RP11-255M6.1, ARPC3P1, IL13, UPF3AP3, IFT43, GTF2IP11, RPL9P30, PLA2G2F, RPL7L1P1, H2BC19P, DNAJA1P5, ARHGEF15, AC006153.3, FTH1P24, EIF4A2P3, RBMX2, VSIG2, CTD-2290C23.2, HMGB1P31, PAPOLG,
TRBV24-1, SMCO1, GRIK3, RPS6P16, CTC-459F4.6, ASB7, EPO, LRRC53, PARL, FGF19, HLA-W, CALB1, LDB3, RP11-974F13.1, PSMC1P9, SCGB2B2, BTF3P4, RP11-248J23.5, IL1RN, MYL3, DAOA, RP11-296E7.1, CTD-2158P22.1, MTND4P6, MAPK7,
RP11-2H8.4, RP11-416N13.1, HSP90AB7P, RP11-240B13.2, AC006335.11, AARD, CTA-276O3.4, PSMD10P2, RP11-77K12.7, FLG, TRIP4, RPS3AP54, RP11-361M10.3, AL360294.1, RP11-46B11.2, CTBP2P6, ZNF774, GSPT2, HMGB3P24, HMGB3P22, RP11-290L7.5, PTCHD3P2, PABPC1P3, EEF1A1P9, RP11-178C3.6
